Organism: Mus musculus (genes given as human orthologs)
Source: Harmonizome dataset MPO Gene-Phenotype Associations
Set type: phenotype
Association: gene-phenotype associations from phenotyping studies of knockout mice
Measurement: association by various assays depending on phenotype

Genes (11):
HOXB3 TBX1 GBX2 NKX2-8 HOXA3 ALDH1A2 FBLN1 HOXA1 EGR2 LMO4 CHD7

Gene set: fusion of glossopharyngeal and vagus nerve
union of the ninth and tenth cranial nerves into a single structure (Mammalian Phenotype Ontology, MP_0004568)
Link: http://www.informatics.jax.org/searches/Phat.cgi?id=MP:0004568
